Organism: Xenopus tropicalis
Source: Alliance of Genome Resources disease annotations
Evidence codes: IEA electronic annotation

Associated genes (17):
- smad3 (SMAD family member 3): marker via orthology, IEA based on Smad3 (Rno)
- fos (FBJ murine osteosarcoma viral oncogene homolog): marker via orthology, IEA based on FOS (Hsa), Fos (Rno)
- cxcl2 (C-X-C motif chemokine ligand 2): marker via orthology, IEA based on Ppbp (Rno)
- ar (androgen receptor): implicated via orthology, IEA based on AR (Hsa)
- srd5a2 (steroid 5 alpha-reductase 2): implicated via orthology, IEA based on SRD5A2 (Hsa)
- mamld1 (mastermind like domain containing 1): implicated via orthology, IEA based on MAMLD1 (Hsa)
- fgfr2 (fibroblast growth factor receptor 2): marker via orthology, IEA based on Fgfr2 (Rno)
- esr2 (estrogen receptor 2): implicated via orthology, IEA based on ESR2 (Hsa)
- gstt1 (glutathione S-transferase theta 1): implicated via orthology, IEA based on GSTT1 (Hsa)
- gstm1 (glutathione S-transferase mu 1): implicated via orthology, IEA based on GSTM1 (Hsa)
- gli3 (GLI family zinc finger 3): marker via orthology, IEA based on Gli3 (Rno)
- fgf8 (fibroblast growth factor 8): marker via orthology, IEA based on Fgf8 (Rno)
- hoxd13 (homeobox D13): marker via orthology, IEA based on Hoxd13 (Rno)
- fgf10 (fibroblast growth factor 10): marker via orthology, IEA based on Fgf10 (Rno)
- cyp1a1 (cytochrome P450 family 1 subfamily A member 1): implicated via orthology, IEA based on CYP1A1 (Hsa)
- hoxa13 (homeobox A13): marker via orthology, IEA based on Hoxa13 (Rno)
- zeb1 (zinc finger E-box binding homeobox 1): marker via orthology, IEA based on Zeb1 (Rno)

Further genes annotated to more specific terms (4):
- kctd1 (potassium channel tetramerization domain containing 1)
- mid1 (midline 1)
- trim67 (tripartite motif containing 67)
- trim9 (tripartite motif containing 9)

Disease: hypospadias
A physical disorder characterized by an abnormally placed urethral opening on the underside of the penis or on the perineum.
Identifier: DOID:10892
Synonyms: familial hypospadias; hypospadia
Parent terms: is a physical disorder; is a penile disease; is a Urogenital Abnormalities
Child terms with annotated genes: Opitz GBBB syndrome (3); Guttmacher syndrome (1); scalp-ear-nipple syndrome (1)
